membrane protein complex
Homo sapiens, Gene Ontology annotations

Any protein complex that is part of a membrane.

Identifier: GO:0098796
Parent terms: is a protein-containing complex; part of membrane
Child terms with annotated genes: glycosylphosphatidylinositol-N-acetylglucosaminyltransferase (GPI-GnT) complex (7); ESCRT I complex (12); ESCRT II complex (3); ESCRT III complex (12); ER ubiquitin ligase complex (8); signal recognition particle receptor complex (4); signal peptidase complex (6); phosphatidylinositol 3-kinase complex (19); oligosaccharyltransferase complex (13); fatty acid elongase complex (2); proton-transporting two-sector ATPase complex (50); meprin A complex (2); membrane coat (96); AP-type membrane coat adaptor complex (42); HOPS complex (12); retromer complex (20); retromer, tubulation complex (5); retromer, cargo-selective complex (4); NADH dehydrogenase complex (46); SNARE complex (46); endoplasmic reticulum Sec complex (2); Sec62/Sec63 complex (1); dolichyl-phosphate-mannose-protein mannosyltransferase complex (2); SREBP-SCAP complex (3); SREBP-SCAP-Insig complex (5); proton-transporting two-sector ATPase complex, proton-transporting domain (15); proton-transporting two-sector ATPase complex, catalytic domain (13); VCP-NPL4-UFD1 AAA ATPase complex (9); Vps55/Vps68 complex (4); Derlin-1-VIMP complex (2); Derlin-1 retrotranslocation complex (8); GPI-anchor transamidase complex (5); MHC class I peptide loading complex (8); TAP complex (2); UDP-N-acetylglucosamine transferase complex (9); respiratory chain complex II (succinate dehydrogenase) (4); lipopolysaccharide receptor complex (5); pore complex (24); chaperone-mediated autophagy translocation complex (1); Tapasin-ERp57 complex (2); cargo receptor complex (5); PAS complex (3); translocon complex (9); clathrin complex (8); Nem1-Spo7 phosphatase complex (2); Ragulator complex (6); EMC complex (10); plasma membrane protein complex (666); outer mitochondrial membrane protein complex (24); inner mitochondrial membrane protein complex (56); nuclear membrane protein complex (12); ankyrin-1 complex (8); transmembrane transporter complex (459); STING complex (1); Ire1 complex (1); IRE1-TRAF2-ASK1 complex (4); phospholamban complex (1); rod photoreceptor phosphodiesterase 6 complex (3)
Aspect: cellular component
Further genes annotated only to more specific terms: 1302
Evidence codes: IDA direct assay; IEA electronic annotation; ISS sequence or structural similarity

Genes annotated directly (5):
- PDE6H (phosphodiesterase 6H): part of, ISS
- SEC11B (SEC11 homolog B, signal peptidase complex subunit (pseudogene)): part of, IEA
- SLC1A2 (solute carrier family 1 member 2): part of, IDA (part of frontal cortex) PMID:20193040; ISS (part of cerebellum)
- SLC1A3 (solute carrier family 1 member 3): part of, ISS (part of cerebellum)
- SLC1A6 (solute carrier family 1 member 6): part of, ISS (part of cerebellum)
